Organism: Homo sapiens
Source: Rat Genome Database disease ontology annotations
Evidence codes: IAGP association of genotype and phenotype

Genes annotated directly (1):
- SLC18A3 (solute carrier family 18 member A3): IAGP from OMIM

Disease: congenital myasthenic syndrome 21
A congenital myasthenic syndrome characterized by autosomal recessive inheritance of hypotonia, apneas, and feeding difficulties that has material basis in homozygous or compound heterozygous mutation in the SLC18A3 gene on chromosome 10q11.
Identifier: DOID:0110672
Synonyms: CMS21; congenital myasthenic syndrome 21, presynaptic; SLC18A3-RELATED CONDITION
Parent terms: is a autosomal recessive disease; is a congenital myasthenic syndrome
